# SMARCD1

Organism: Homo sapiens
Source: Enrichr library huMAP
Set type: proteins that physically interact with the named protein or belong to its complex
Resource: http://proteincomplexes.org/

Genes (15):
ARID1A, BICRA, SMARCD3, DPF3, DPF2, BRD7, ACTL6A, PBRM1, SMARCE1, SS18L1, SMARCA2, SMARCA4, TBL1XR1, SMARCD2, BCL7B
